Compound: Benzonatate
Species: Homo sapiens
Database: DSigDB
Evidence: PubChem bioassay activity

Targets (1):
- AR (androgen receptor): AR Potency (uM) 12.7448 uM
